VEGFA
Homo sapiens, miEAA, miRTarBase mature

microRNAs (126):
- hsa-miR-106a-5p
- hsa-miR-6756-5p
- hsa-miR-423-3p
- hsa-miR-7-2-3p
- hsa-miR-302d-3p
- hsa-miR-6873-5p
- hsa-miR-429
- hsa-miR-378a-3p
- hsa-miR-3126-5p
- hsa-miR-373-3p
- hsa-miR-205-3p
- hsa-miR-363-5p
- hsa-miR-646
- hsa-miR-101-5p
- hsa-miR-942-3p
- hsa-miR-206
- hsa-miR-20b-5p
- hsa-miR-16-5p
- hsa-miR-8485
- hsa-miR-3924
- hsa-miR-199a-3p
- hsa-miR-203a-3p
- hsa-miR-504-5p
- hsa-miR-145-5p
- hsa-miR-3662
- hsa-miR-374b-5p
- hsa-miR-4497
- hsa-miR-660-3p
- hsa-miR-598-5p
- hsa-miR-520h
- hsa-miR-6766-5p
- hsa-miR-195-5p
- hsa-miR-200c-3p
- hsa-miR-362-3p
- hsa-miR-29b-3p
- hsa-miR-495-3p
- hsa-miR-15a-5p
- hsa-miR-147a
- hsa-miR-335-5p
- hsa-miR-1-5p
- hsa-miR-6769b-5p
- hsa-miR-185-5p
- hsa-miR-369-3p
- hsa-miR-5688
- hsa-miR-5692a
- hsa-miR-4524b-5p
- hsa-miR-4735-5p
- hsa-miR-126-5p
- hsa-miR-6871-3p
- hsa-miR-670-5p
- hsa-miR-372-3p
- hsa-miR-4719
- hsa-miR-125a-5p
- hsa-miR-6759-5p
- hsa-miR-329-3p
- hsa-miR-186-5p
- hsa-miR-9-5p
- hsa-miR-361-5p
- hsa-miR-181a-5p
- hsa-miR-29a-3p
- hsa-miR-3163
- hsa-miR-6769a-5p
- hsa-miR-93-5p
- hsa-miR-199a-5p
- hsa-miR-374b-3p
- hsa-miR-3941
- hsa-miR-1-3p
- hsa-miR-126-3p
- hsa-miR-107
- hsa-miR-410-3p
- hsa-miR-15b-5p
- hsa-miR-106b-5p
- hsa-miR-296-5p
- hsa-miR-374a-5p
- hsa-miR-5682
- hsa-miR-5694
- hsa-miR-568
- hsa-miR-6838-5p
- hsa-miR-17-5p
- hsa-miR-603
- hsa-miR-1252-3p
- hsa-miR-200b-3p
- hsa-miR-576-5p
- hsa-miR-4524a-5p
- hsa-miR-330-3p
- hsa-miR-29c-3p
- hsa-miR-16-1-3p
- hsa-miR-6875-5p
- hsa-miR-125a-3p
- hsa-miR-205-5p
- hsa-miR-140-5p
- hsa-miR-718
- hsa-miR-7-1-3p
- hsa-miR-320a-3p
- hsa-miR-133a-3p
- hsa-miR-3646
- hsa-miR-451b
- hsa-miR-34b-3p
- hsa-miR-150-5p
- hsa-miR-5692b
- hsa-miR-6745
- hsa-miR-5193
- hsa-miR-6870-3p
- hsa-miR-4483
- hsa-miR-4789-5p
- hsa-miR-503-5p
- hsa-miR-20a-5p
- hsa-miR-101-3p
- hsa-miR-5692c
- hsa-miR-297
- hsa-miR-95-5p
- hsa-miR-141-5p
- hsa-miR-567
- hsa-miR-6748-5p
- hsa-miR-424-5p
- hsa-miR-134-5p
- hsa-miR-299-3p
- hsa-miR-6793-5p
- hsa-miR-21-5p
- hsa-miR-497-5p
- hsa-miR-383-5p
- hsa-miR-34a-5p
- hsa-miR-520g-3p
- hsa-miR-4263
- hsa-miR-1277-5p
- hsa-miR-1293
